Organism: Rattus norvegicus
Source: MSigDB C2, Enrichment Map gene sets
Note: members projected from human orthologs

Genes (12):
Ccne1, Cdk2, Cdkn1b, Cks1b, Cul1, E2f1, Nedd8, Rb1, Rbx1, Skp1, Skp2, Ube2m

Pathway: BIOCARTA_P27_PATHWAY
